Relations of Homo sapiens MMP14 in MSigDB transcription factor motif sets, through Pathway Commons

MMP14 has its expression controlled by EN1; HAND1; HOXA4; LEF1; MAZ; MEF2A; NR3C1; PAX4; RORA; RUNX1; RUNX2; SP1 [PMID 15592504]; SREBF1; SRF; TFAP2A; TLX2; VDR; XBP1; ZEB1.